# WHSC1L1

Organism: Homo sapiens
Source: miEAA, NPInter precursor

microRNAs (2):
hsa-mir-191, hsa-mir-29c
